microRNA set: RBBP8
Species: Homo sapiens
Database: miEAA, miRTarBase mature

microRNAs (17):
hsa-miR-1227-3p hsa-miR-1236-5p hsa-miR-1247-3p hsa-miR-19a-3p hsa-miR-19b-3p hsa-miR-25-5p hsa-miR-3174 hsa-miR-375-3p hsa-miR-377-5p hsa-miR-455-3p hsa-miR-4765 hsa-miR-5186 hsa-miR-550b-2-5p hsa-miR-6086 hsa-miR-6499-3p hsa-miR-6516-5p hsa-miR-658
